Organism: Homo sapiens
Source: Enrichr library ARCHS4 Kinases Coexp
Set type: genes whose expression correlates most with the named gene across public RNA-seq samples
Resource: http://amp.pharm.mssm.edu/archs4

Genes (299):
MYADML2, ATP2A2, CFL2, MYPN, LMCD1, MYOM2, PROB1, SYNPO2L, MYOM3, SLC25A4, CTNNA3, JPH1, TNNI2, GYS1, LRRC39, RP11-766F14.2, ART1, FHIP1A, MUSTN1, DUSP26, TUBA8, MACROD1, FHL1, PRRX1, PKIA,
SYNM, PDE5A, MYL2, VWA8, STAC3, RYR1, COX6A2, MFN2, RP11-123K3.4, CACNB1, MYH1, SETD7, CHRNA10, CLIC5, TMOD4, THBS4, SMYD1, UNC45B, YAP1, RP11-84A14.6, UCP3, WIPI1, ALPK3, COQ8A, PRKAA2,
MYOZ2, KLHL31, MYBPC1, UNC13B, SRL, KLHL38, PERM1, FBXO40, RPL7P3, MYH7, ATP1B4, PDE4DIP, MYLK2, CDH11, MYOT, FBXO32, PRKAG3, CASTOR2, KBTBD12, CAPN3, PTPRQ, FABP3, MB, CASQ2, CAND2,
PGM1, PPP1R3B, SGCG, DUSP3, RBM24, MLIP, FHL5, ACTN2, CKM, ZBTB47, STBD1, MYOZ1, LRRC30, USP13, DCAF6, FITM1, NPY6RP, LMO7, DMD, PTP4A3, NT5C1A, ZNF106, EGFLAM, C10orf71, TNNC1,
PDGFRB, PFKM, MYH2, TNNT3, CSRP3, HRC, HSPB7, VGLL2, CKMT2, NRAP, PYGM, HSPB8, SGCD, MYOZ3, F8, WI2-1896O14.1, ASB10, TNNT1, JPH2, TRIM72, PFKFB1, PGAM2, SMTNL2, PCDH18, FBP2,
MYL9, PLN, SLN, MYLK4, SPEG, S100A1, KCNJ12, KIF1C, DUSP29, TCEA3, XIRP1, LRRC2, SVIL, OBSCN, ART3, KLHL34, FHL3, TXLNB, TEAD1, SHISA4, TMEM52, CYB5R1, AGL, CACNA1S, NNT,
COL15A1, TNNI1, PPDPFL, CACNG1, TRDN, KIF13A, PRSS42P, SLMAP, TACC2, ZYG11B, INPP5A, FYCO1, ALPK2, PHKA1, NMRK2, CAP2, CASQ1, LBX1, PLPP7, PPP1R3C, SVIL2P, SLC20A2, PPP1R3A, SPTB, ANKRD2,
PTPRM, TBX15, LMOD2, ADPRHL1, LMOD1, YIPF7, SYNPO, BIN1, MYOM1, PDLIM3, CALML6, PACSIN3, SAMD4A, SYPL2, TPM2, ATP1A2, ANKRD23, CACNA2D1, XIRP2, MYL1, TRIM54, HJV, ADSS1, TNNC2, SLC25A12,
EGF, COX7A1, LDB3, UBR3, FILIP1L, ASB15, XPO4, ABRA, MSS51, AC013461.1, KCNS3, MYF6, ASB11, NEXN, YTHDF3, RPL3L, CH17-472G23.4, FSD2, NDUFS1, DUSP13B, TRIM63, APOBEC2, FILIP1, MAP4, KBTBD13,
SH3BGR, PINK1, ATP2A1, USO1, SSPN, AMOTL1, MYO18B, KLHL40, NFE2L1, AGBL1, ARHGAP10, PRKAB2, MYBPC2, STYXL2, POPDC3, ACTA1, CAV3, SMOC2, PEBP4, LRRC20, SMTNL1, CA3, ITGA1, ASB5, EYA4,
ENO3, FXYD1, TMTC1, DDIT4L, CMYA5, AK1, HHATL, COL4A3, SYNPO2, SNTA1, PDLIM5, HSPB2-C11orf52, DES, PGM5, TMEM38A, LAMA2, RHOQ, HSPB6, DMPK, SGCA, KLHL41, MYL11, MYL3, LRRC14B, BTBD1,
AC096949.1, ASB2, SCN4A, CORO6, SMCO1, SMPX, YBX3, RP11-451G4.2, GPD1L, PRSS44P, CLCN1, DHRS7C, IP6K3, ACTN3, RHOBTB1, FEM1A, NEB, GRIP2, OR2C3, FLNC, IDI2, AMPD1, SEMA6C, TCAP

Set: PRKG1 human kinase ARCHS4 coexpression
